GO term: Holliday junction resolvase complex
Species: Pseudomonas aeruginosa PAO1
Database: Gene Ontology annotations
Description: An endodeoxyribonuclease complex that resolves the 4-way DNA intermediates of a Holliday junction into two separate duplex DNA molecules. Can be branch-migration associated.
Identifier: GO:0048476
Synonyms: resolvasome
Parent terms: is a endodeoxyribonuclease complex
Aspect: cellular component
Evidence codes: IBA biological aspect of ancestor; IEA electronic annotation

Genes annotated directly (5):
- ruvB (Holliday junction ATP-dependent DNA helicase RuvB): part of, IBA; IEA
- xerD (site-specific tyrosine recombinase XerD): part of, IBA
- ruvA (Holliday junction ATP-dependent DNA helicase RuvA): part of, IEA
- sss (site-specific tyrosine recombinase XerC): part of, IBA
- ruvC (crossover junction endodeoxyribonuclease RuvC): part of, IEA
